Disease: Limited elbow extension
Species: Homo sapiens
Database: DisGeNET, all sources
UMLS: C1867103
Class: Finding

Score 0.1 to 0.3 (26):
- ATP7A (ATPase copper transporting alpha)
- BGN (biglycan)
- COL2A1 (collagen type II alpha 1 chain)
- COMP (cartilage oligomeric matrix protein)
- EZH2 (enhancer of zeste 2 polycomb repressive complex 2 subunit)
- FBN1 (fibrillin 1)
- FGFR3 (fibroblast growth factor receptor 3)
- FGFR2 (fibroblast growth factor receptor 2)
- FLNA (filamin A)
- FLNB (filamin B)
- LMX1B (LIM homeobox transcription factor 1 beta)
- MATN3 (matrilin 3)
- MMP13 (matrix metallopeptidase 13)
- TONSL (tonsoku like, DNA repair protein)
- NPR2 (natriuretic peptide receptor 2)
- RMRP (RNA component of mitochondrial RNA processing endoribonuclease)
- SFRP4 (secreted frizzled related protein 4)
- TBX5 (T-box transcription factor 5)
- CRLF1 (cytokine receptor like factor 1)
- HUWE1 (HECT, UBA and WWE domain containing E3 ubiquitin protein ligase 1)
- SF3B4 (splicing factor 3b subunit 4)
- CLCF1 (cardiotrophin like cytokine factor 1)
- NIPBL (NIPBL cohesin loading factor)
- PPP2R3C (protein phosphatase 2 regulatory subunit B''gamma)
- HDAC8 (histone deacetylase 8)
- OPA3 (outer mitochondrial membrane lipid metabolism regulator OPA3)
